optic atrophy 10
Rattus norvegicus, Rat Genome Database disease ontology annotations

An optic atrophy characterized by early-onset optic neuropathy and mitochondrial defects that has material basis in homozygous or compound heterozygous mutation in the RTN4IP1 gene on chromosome 6q21.

Identifier: DOID:0111434
Synonyms: OPA10; optic atrophy 10 with or without ataxia, impaired intellectual development and seizures; OPTIC ATROPHY 10 WITH OR WITHOUT ATAXIA, INTELLECTUAL DISABILITY, AND SEIZURES; optic atrophy 10 with or without ataxia, mental retardation, and seizures; RTN4IP1-RELATED CONDITION; RTN4IP1-related disorders
Parent terms: is a autosomal dominant disease; is a intellectual disability; is a visual epilepsy; is a Ataxia; is a Hereditary Optic Atrophies
Evidence codes: ISO sequence orthology

Genes annotated directly (1):
- Rtn4ip1 (reticulon 4 interacting protein 1): ISO from OMIM; ISO from ClinVar PMID:25741868
